C4-dicarboxylate transport
Rattus norvegicus, Gene Ontology annotations

The directed movement of a C4-dicarboxylate into, out of or within a cell, or between cells, by means of some agent such as a transporter or pore. A C4-dicarboxylate is the anion of a dicarboxylic acid that contains four carbon atoms.

Identifier: GO:0015740
Parent terms: is a dicarboxylic acid transport
Child terms with annotated genes: oxaloacetate transport (3); fumarate transport (2); malate transport (3); succinate transport (6); aspartate transmembrane transport (22)
Aspect: biological process
Evidence codes: IEA electronic annotation; ISO sequence orthology; ISS sequence or structural similarity

Genes annotated directly (1):
- Ucp2 (uncoupling protein 2): involved in, ISS; IEA; ISO

Further genes annotated to more specific terms (27):
- Slc13a2 (solute carrier family 13 member 2)
- Slc1a3 (solute carrier family 1 member 3)
- Slc1a4 (solute carrier family 1 member 4)
- Slc16a1 (solute carrier family 16 member 1)
- Lrrc8e (leucine rich repeat containing 8 VRAC subunit E)
- Slc1a5 (solute carrier family 1 member 5)
- Lrrc8c (leucine rich repeat containing 8 VRAC subunit C)
- Prkcd (protein kinase C, delta)
- Slc25a22 (solute carrier family 25 member 22)
- Slc25a10 (solute carrier family 25 member 10)
- Slc1a1 (solute carrier family 1 member 1)
- Slc13a3 (solute carrier family 13 member 3)
- Slc1a2 (solute carrier family 1 member 2)
- Slc25a18 (solute carrier family 25 member 18)
- Slc25a12 (solute carrier family 25 member 12)
- Slc25a11 (solute carrier family 25 member 11)
- Lrrc8b (leucine rich repeat containing 8 VRAC subunit B)
- Slc3a1 (solute carrier family 3 member 1)
- Slc25a13 (solute carrier family 25 member 13)
- Lrrc8d (leucine rich repeat containing 8 VRAC subunit D)
- Lrrc8a (leucine rich repeat containing 8 VRAC subunit A)
- Slc7a13 (solute carrier family 7 member 13)
- Slc1a6 (solute carrier family 1 member 6)
- Slc13a5 (solute carrier family 13 member 5)
- Slc25a1 (solute carrier family 25 member 1)
- Gfap (glial fibrillary acidic protein)
- Ntsr1 (neurotensin receptor 1)
